MERIOLIN 2
Homo sapiens, DSigDB

Evidence: Therapeutic Target Database

Inhibitor (4):
PCNA, CDK9, CDK2, CCNA2
